Organism: Homo sapiens
Source: Harmonizome dataset Phosphosite Textmining Biological Term Annotations
Set type: biological term
Association: protein-biological term associations by occurrence of biological term in abstracts of publications describing phosphosite on protein
Measurement: association by text-mining

Genes (108):
GSK3B SHC1 GRIN2B FOSL1 SDC3 FLT1 CDKN1B SNAI1 FYN GRK5 PTPN1 MST1R SDC2 TIE1 STAT1 MAPK3 MAP2K2 AVPR2 NFKBIA KIDINS220 SMAD1 PLCG1 PRKACA STYK1 RPS6KB1
NTRK1 NTRK2 MUSK CREB1 FOXO3 CHRND LRP6 PDPK1 DOK1 VAV3 BAD DDR1 RPS6KB2 GRB2 NTRK3 RAF1 FGFR2 EPHA4 TH BMX CSF1R CDK6 CCDC6 EPHA3 SGK1
KIT EPHB3 AXL RPS6KA1 SPRY2 JUNB KCNA3 MME PDGFRA TEK DOK7 PRDX1 BRAF F2R DDR2 SHC3 PAK2 NR4A1 GRK6 ROS1 ADRB2 IGF1R MERTK PRKAA1 CDK4
RRAS CCR5 EPHB2 ATF1 MET KDR PTK2B FLT3 WWOX RET NOS3 EPHB1 EFNB1 CHRNB1 EPHA8 DOK2 EGFR MAPK1 PDGFRB EPHB6 AKT1 EZR MAP2K1 STAT3 CTNNB1
PTK2 FGFR1 ACACA ADRA1B AHR ALK FLT4 PAK1

Set: receptor-protein-tyrosine-kinases
